# structural constituent of postsynaptic density

Organism: Macaca mulatta
Source: Gene Ontology annotations
Aspect: molecular function
Evidence codes: IBA biological aspect of ancestor; IEA electronic annotation

The action of a molecule that contributes to the structural integrity of a postsynaptic density.

Genes annotated directly (8):
- SHANK1 (SH3 and multiple ankyrin repeat domains 1): enables, IEA
- DLG4 (discs large MAGUK scaffold protein 4): enables, IBA
- TANC2 (tetratricopeptide repeat, ankyrin repeat and coiled-coil containing 2): enables, IBA
- SHANK3 (SH3 and multiple ankyrin repeat domains 3): enables, IEA
- DLG1 (discs large MAGUK scaffold protein 1): enables, IEA; IBA
- DLG2 (discs large MAGUK scaffold protein 2): enables, IBA; IEA
- MPP2 (MAGUK p55 scaffold protein 2): enables, IEA
- DLG3 (discs large MAGUK scaffold protein 3): enables, IBA

Identifier: GO:0098919
Parent terms: is a structural constituent of postsynaptic specialization
